GO term: FAD transmembrane transport
Species: Escherichia coli K-12
Database: Gene Ontology annotations
Description: The process in which flavin-adenine dinucleotide (FAD) is transported across a membrane. FAD forms the coenzyme of the prosthetic group of various flavoprotein oxidoreductase enzymes, in which it functions as an electron acceptor by being reversibly converted to its reduced form.
Identifier: GO:0035350
Synonyms: FAD membrane transport
Parent terms: is a FAD transport; is a nucleotide transmembrane transport
Aspect: biological process
Evidence codes: IBA biological aspect of ancestor; IDA direct assay

Genes annotated directly (1):
- yeeO (FMN/FAD exporter): acts upstream of or within, IDA PMID:25482085 | involved in, IBA
